Transcription factor: GFI1B (growth factor independent 1B transcriptional repressor)
Species: Homo sapiens
Database: ChEA3 tissue library, urinary
Content: genes co-expressed with the factor in samples of this tissue

Co-expressed genes (300):
MORN3 FCAR AC111200.2 TSLIG3C AMD1P4 AP006285.1 AP006285.2 ZBTB25 PSPN CRX RP5-859M6.1 CA5A RPS6P20 IZUMO2 ZBTB8A IL40 ADGRD2 ZNF382 PRR27 RP11-229P13.2 TSPAN10 ZNF766 IZUMO1 SLC36A3 CHST12
MTND2P12 DNAJC5B RP11-286N22.8 HAMP TLCD2 TRIM73 PMCHL1 ZDHHC24 DAND5 AP1M1 BCAS4 FLJ42102 PANO1 STKLD1 FCRL2 P2RX5-TAX1BP3 PLA2G2C RP11-77H9.1 C5AR2 OPA3 COX6B2 ZNF70 BEND2 DUSP28 ZNF713
AC105339.1 PDILT STMND1 GMEB1 SLC19A4P ZNF383 TBXA2R RP11-570L14.1 SPATA21 GABPB2 TBC1D27P ZBTB8B AL360294.1 GTF2IP11 IDO2 SPATA31C1 RPP14 MPIG6B TCEANC TERB1 RP11-1016B18.1 DZANK1 CA6 MDS2 C1orf167
WDR31 TMEM192 ASB18 GPR12 TRPC5 RP11-820K3.3 METTL2B CTRC PRAM1 ZNF445 HMGB1P8 RAD51D EIF3EP2 RP11-266I3.1 SPRYD4 FAM221A CYB561A3 ZNF716 TMEM239 DNAAF1 TRAPPC2 SLC5A5 RP11-270M14.1 AC010287.1 ORAI2
DAPK2 ZNF556 AC074019.2 AC005176.2 BRDT ZNF90P3 PTGES3L DNAAF6 CABP4 IRGQ ART3 YWHAQP5 ZNF829 AC009967.3 GPN2 DRC8 AACS RP5-961K14.2 C17orf75 ARHGAP42P5 CCDC38 RP13-130D24.1 SLC35E3 ST3GAL2 CFAP97D1
XXBAC-BCX105G6.12 ABCB9 TAF8 PSMD9 EFCAB11 HINFP PRXL2C HEMK1 PCBD2 RP11-44F14.1 GATD1 RSPH10B2 LRRC36 GEMIN6 AP5S1 ZNF674 CSF2RA LRRD1 ZNF557 NLRP12 DFFB TNFRSF9 CASP16P RILPL1 IARS2P1
LY6G5C FAM131A MTND1P10 SCAND2P HMGB1P39 LAT2 RP11-648O15.1 OPRD1 HOATZ TRIM72 MTND4P30 NPAP1P3 AKR1D1 ISLR2 NOL9 TYW5 AL354828.1 USHBP1 RP11-586D19.1 CNBD2 TRUB2 FAM227A SPRED3 ZNF843 FUT2BP
NKAP RP11-34P1.1 FAM177A1 A1BG SH2D3A KCNJ14 AL353898.1 DRAXIN AC110926.4 RP11-333E13.4 RP4-701O16.5 C9orf85 RP11-444E17.6 IL12RB1 AGO3 HSCB MTPAP RP11-347J14.4 ARHGAP42P4 KLHL33 FBXO43 PRR23C ZNF483 CEACAM8 CCL16
METTL21A CDHR4 ABHD1 NUP210L ANKLE2 FRRS1L GCNA TMC1 SPN ARL5C VENTXP4 TCEANC2 MRPS17P1 CTD-2521M24.4 COX18 CCDC27 AC016712.1 FBXO48 RP13-198D9.4 ZNF7 GRM6 TSLIG1 FBXL20 NOTO ZNF891
YIPF4 PAAF1 C2orf81 RASGRP3 MTO1 DHODH RP11-483G21.3 RP3-499B10.3 RBM22P2 TMEM68 ING5 ATP6V0A2 UQCRHL C15orf40 ZNF793 RPL30P11 CTD-3105H18.14 MPLKIP SLC13A5 RPS6KA5 ZBTB3 LY6G5B RP11-597G23.1 LINC02210 PLCXD1
TTLL10 ZNF599 LETM2 CIROZ RP11-1348G14.1 CLVS1 PADI4 RP1-296G17.3 SSTR2 PSMD10P2 CTD-3006G17.2 PNLIPP1 KCNK6 SVOP AC073551.1 OR51E2 NSRP1 LRIG2 SWSAP1 CYP2B7P SPP2 MS4A10 PDCD6IPP2 NANOG ZNF431
COG8 COQ6 MILR1 KRT8P29 PEX26 OR1AB1P HEATR9 TERB2 TLCD3B FAAP24 SIGLEC10 MDM4 RP11-266L9.1 OR7D2 CIBAR1P2 AC083899.1 DMC1 NRDE2 PCSK7 LA16C-431H6.6 NME6 MYL10 RP11-606M12.1 TRAPPC5 SAG
